Compounds and their targets, DGIdb
Organism: Homo sapiens

UAWJ9-36-3: CTSK (inhibitor; GuideToPharmacology); CTSL (inhibitor; GuideToPharmacology); CAPN1 (inhibitor; GuideToPharmacology)
RELACATIB: CTSK (inhibitor; GuideToPharmacology, TdgClinicalTrial)
GALLINAMIDE A: CTSL (DTC)
PMID27998201-Compound-1: CTSL (TTD)
PMID27998201-Compound-19: CTSL (TTD)
PMID27998201-Compound-7: CTSL (TTD); CTSS (TTD)
PMID27998201-Compound-6: CTSL (TTD); CTSS (TTD)
Phenylalanine derivative 1: CTSL (TTD); CTSS (TTD)
LHVS: CTSL (inhibitor; GuideToPharmacology); CTSS (inhibitor; GuideToPharmacology); CTSB (inhibitor; GuideToPharmacology)
KGP94: CTSL (inhibitor; GuideToPharmacology, TTD)
VBY- 036: CTSS (TTD)
VBY-129: CTSS (TTD)
VBY- 891: CTSS (TTD)
PETESICATIB: CTSS (inhibitor; ChEMBL, GuideToPharmacology, TTD); CTSV (inhibitor; GuideToPharmacology)
ODANACATIB: CTSS (inhibitor; GuideToPharmacology); CTSZ (inhibitor; GuideToPharmacology); CTSK (inhibitor; ChEMBL, GuideToPharmacology, TALC, TTD, TdgClinicalTrial)
CITIBRASINE: CTSV (inhibitor; GuideToPharmacology)
CITRUSININE II: CTSV (inhibitor; GuideToPharmacology); TRPV3 (blocker; GuideToPharmacology)
QUETMOLIMAB: CX3CL1 (inhibitor; ChEMBL)
CX3CL1: CX3CR1 (agonist; GuideToPharmacology)
[125I]CX3CL1 (HUMAN): CX3CR1 (agonist; GuideToPharmacology)
JMS-17-2: CX3CR1 (inhibitor; GuideToPharmacology)
IROPLACT: CXCL10 (NCI)
Anti-IP10: CXCL10 (TTD)
JT02: CXCL10 (TTD)
NI-0801: CXCL10 (inhibitor; ChEMBL, TTD)
ELDELUMAB: CXCL10 (inhibitor; ChEMBL, TTD, TdgClinicalTrial)
ALEMTUZUMAB: CXCL12 (PharmGKB); TP53 (JAX-CKB); CD52 (antibody, inhibitor; ChEMBL, GuideToPharmacology, MyCancerGenome, NCI, TEND, TTD, TdgClinicalTrial)
MyoCell SDF-1: CXCL12 (TTD)
REC-02: CXCL12 (TTD)
SDF-1: CXCL12 (TTD)
MYOCELL SDF-1: CXCL12 (TdgClinicalTrial)
OLAPTESED PEGOL: CXCL12 (inhibitor; ChEMBL, TTD)
Laquinamod: CXCL2 (TTD)
YANGONIN: CXCL8 (DTC); AHR (DTC); NFE2L2 (DTC)
KLEBSIELLA PNEUMONIAE GLYCOPROTEIN: CXCL8 (NCI)
ALUMINUM HYDROXIDE: CXCL8 (NCI)
FOSCARNET: CXCL8 (NCI)
PROTECTIVE AGENT: CXCL8 (NCI)
TALC: CXCL8 (NCI)
DEOXYSPERGUALIN: CXCL8 (NCI); DHPS (NCI)
